Organism: Rattus norvegicus
Source: Rat Genome Database disease ontology annotations
Evidence codes: IEP expression pattern

Genes annotated directly (2):
- Crhr1 (corticotropin releasing hormone receptor 1): IEP PMID:20096320
- Crhr2 (corticotropin releasing hormone receptor 2): IEP PMID:20096320

Further genes annotated to more specific terms (19):
Bdnf, Ikbkg, Nos3, Ephb2, Il10, Rpsa, Htr3a, Mir21, Il33, Tpsab1, Fos, Rnf43, Efnb2, Htr7, Cbs, Cldn1, Mlxipl, Pdia3, Gdnf

Disease: functional colonic disease
Chronic or recurrent colonic disorders without an identifiable structural or biochemical explanation. The widely recognized IRRITABLE BOWEL SYNDROME falls into this category.
Identifier: DOID:3877
Synonyms: functional colonic diseases
Parent terms: is a colonic disease
Child terms with annotated genes: irritable bowel syndrome (21)
